# NME2 (NME/NM23 nucleoside diphosphate kinase 2)

Organism: Homo sapiens
Source: ChEA3, ARCHS4 co-expression library
Content: the 300 genes whose expression follows the factor's most closely across public RNA-seq samples

Co-expressed genes (300):
PHB1, NME1, MRPL12, RPL8, PRELID1, RPS5, MRPL11, RPL27, NHP2, SNRPB, C1QBP, AHCY, HSD17B10, PPP1R14B, RPL12, RPS10, MRPL51, RPL29, PSMA7, CCT3, AURKAIP1, PRDX1, ADRM1, ATP5MC1, RANBP1,
SRM, MRPS34, LSM4, COX5A, CYC1, SNRPD2, PA2G4, MDH2, TUFM, RPL18, EIF4EBP1, TOMM5, EIF6, RPS15, CHCHD2, RPL10A, RPS17, MRPL37, POLD2, STOML2, YIF1A, AP2S1, POP7, SNRPD3, MRPL41,
PSMD8, PSMB7, NDUFB10, NPM3, PYCR1, PRDX4, PSMD4, RUVBL2, TIMM13, SLC25A10, EIF3I, TK1, RPS2, PHB2, NDUFS5, CCT7, BTF3, TMEM147, EIF5A, MIF, DTYMK, SLC25A1, PDCD5, MRPS2, CCDC86,
MRPL24, EDF1, GADD45GIP1, MRPS15, CKS1B, RAN, PPIA, SLC25A5, PRMT1, MRPL21, NAA10, HNRNPAB, IFRD2, RPSA, APRT, IMPDH2, HINT1, FEN1, DDT, UQCRH, TOMM6, ATP5MF, MRPS24, NUDC, EBNA1BP2,
PSMB1, SNRPC, IPO4, POLR2L, TRIP6, CCT5, MZT2B, LRRC59, RPL36, NACA, DCTPP1, PPP1CA, COX4I1, NDUFAB1, CCT6A, CENPN, KRT18, TRMT112, SEC13, CCT4, ALG3, ATAD3A, PFDN2, PSMA4, PES1,
LSM3, PARK7, TOMM22, PSMC3, ALYREF, UBE2S, RCC1, NME4, UQCRQ, PSMB5, TUBG1, ECHS1, MRPL28, BANF1, ROMO1, NDUFA11, RPL7A, COX6A1, RHOD, RPLP0, LMAN2, SNU13, PSMB2, NOB1, COA4,
MRPL17, COX8A, RPL32, PDAP1, DNPH1, GAPDH, TMED9, RPS18, RPS2P5, SPR, MYBL2, MRTO4, TRAP1, RPS11, S100A13, FKBP4, RAB34, HDGF, ZWINT, PRDX6, FAU, MYDGF, COX6B1, DDX54, CDC20,
ATIC, DYNC2I2, MRPL23, DPP3, WDR77, GCSH, ISOC2, PDF, PSMB3, PHPT1, BOP1, BCL2L12, MRPS26, RPS23, SNRPA, HSPD1, ANAPC11, RRP9, SRSF9, CENPW, HSPBP1, SSBP1, SAE1, EMC6, EIF3G,
PSMD2, NDUFB11, CLTA, SNF8, ERH, PSMB6, UQCRC1, RPS7, WDR5, BRMS1, EEF1D, POLR2E, MTCH2, SHMT2, ATP5PO, FUCA2, VARS1, RPL15, GPATCH4, RPL35, PRPF19, TIMM10, EIF3B, AK2, MRPS12,
POLR2F, EMG1, POLE4, EBP, MRPS7, ILF2, SLIRP, E2F1, NOC2L, SNRNP25, COX5B, IRAK1, ZMYND19, THOC3, ITPA, AP1M2, SF3B5, NOP10, PTGES2, LSM7, PPIB, NAXE, HSPE1, ECI1, SEC61B,
MRPL27, MRPL52, TMEM258, ENTR1, EIF3K, PGP, BOLA3, SENP3, RPL14, PKMYT1, PSMG1, FARSA, RHOC, NOP16, POLDIP2, MRPL3, SSRP1, CDCA5, UBE2L3, STIP1, NOL7, AP1S1, RPS9, GNG5, WDR18,
GRWD1, TRIP13, VDAC1, DDOST, RPL35A, PGAM1, SLC25A3, MRPL20, COPRS, SNRPG, PSMC5, CCT2, MTX1, SMARCD2, TXNDC17, NDUFC2, IMP3, MEA1, CDC6, UBE2M, MRPL36, RPL26, PQBP1, EIF2S2, GIPC1
